# phosphopyruvate hydratase activity (GO:0004634)

Organism: Homo sapiens
Source: miEAA, GO Annotations indirect mature

microRNAs (36):
hsa-miR-1250-3p hsa-miR-125a-5p hsa-miR-1260b hsa-miR-143-3p hsa-miR-153-5p hsa-miR-181d-5p hsa-miR-18a-3p hsa-miR-190a-5p hsa-miR-190b-5p hsa-miR-204-5p hsa-miR-222-3p hsa-miR-3177-3p hsa-miR-3201 hsa-miR-34c-3p hsa-miR-3609 hsa-miR-3614-5p hsa-miR-374a-3p hsa-miR-378a-3p hsa-miR-382-3p hsa-miR-4496 hsa-miR-4708-5p hsa-miR-4754 hsa-miR-4770 hsa-miR-4791 hsa-miR-484
hsa-miR-548ah-5p hsa-miR-6088 hsa-miR-615-3p hsa-miR-6500-3p hsa-miR-6755-5p hsa-miR-6850-5p hsa-miR-744-5p hsa-miR-8065 hsa-miR-92a-3p hsa-miR-93-3p hsa-miR-99b-5p
